GO term: positive regulation of peptidyl-tyrosine phosphorylation
Species: Macaca mulatta
Database: Gene Ontology annotations
Description: Any process that activates or increases the frequency, rate or extent of the phosphorylation of peptidyl-tyrosine.
Identifier: GO:0050731
Synonyms: up regulation of peptidyl-tyrosine phosphorylation; up-regulation of peptidyl-tyrosine phosphorylation; upregulation of peptidyl-tyrosine phosphorylation
Parent terms: is a positive regulation of protein phosphorylation; is a regulation of peptidyl-tyrosine phosphorylation
Regulates: positively regulates peptidyl-tyrosine phosphorylation
Aspect: biological process
Evidence codes: ISS sequence or structural similarity

Genes annotated directly (2):
- B7: involved in, ISS
- IL15 (interleukin 15): involved in, ISS
